# regulation of skeletal muscle tissue development

Organism: Homo sapiens
Source: Gene Ontology annotations
Aspect: biological process
Evidence codes: IMP mutant phenotype

Any process that modulates the frequency, rate or extent of skeletal muscle tissue development.

Genes annotated directly (1):
- MEGF10 (multiple EGF like domains 10): involved in, IMP PMID:22101682

Further genes annotated to more specific terms (15):
- ACTN3 (actinin alpha 3)
- CTNNB1 (catenin beta 1)
- DLL1 (delta like canonical Notch ligand 1)
- IGF2 (insulin like growth factor 2)
- LMOD3 (leiomodin 3)
- MEF2C (myocyte enhancer factor 2C)
- MYF5 (myogenic factor 5)
- MYF6 (myogenic factor 6)
- MYOD1 (myogenic differentiation 1)
- MYOG (myogenin)
- NACA (nascent polypeptide associated complex subunit alpha)
- SHOX2 (SHOX homeobox 2)
- TGFB1 (transforming growth factor beta 1)
- USP19 (ubiquitin specific peptidase 19)
- WNT3A (Wnt family member 3A)

Identifier: GO:0048641
Parent terms: is a regulation of striated muscle tissue development
Regulates: regulates skeletal muscle tissue development
Child terms with annotated genes: negative regulation of skeletal muscle tissue development (2); positive regulation of skeletal muscle tissue development (13)
